Set: PMC4149353-pone.0102909.s003.xlsx-Striatum PD DOWN-Unnamed 1
Species: Homo sapiens
Database: Enrichr library Rummagene signatures
Study: PMC4149353
Set type: gene sets mined from supplementary tables of open-access papers
Resource: https://rummagene.com/

Labelled down (12):
CREB1, ITGB3, JUN, MAG, MMP9, NFIX, PRRX2, SOX10, SP1, TCF3, VDR, ZNF217
